Organism: Xenopus tropicalis
Source: Alliance of Genome Resources disease annotations
Evidence codes: IEA electronic annotation

Associated genes (1):
- gss (glutathione synthetase): implicated via orthology, IEA based on GSS (Hsa)

Disease: glutathione synthetase deficiency with 5-oxoprolinuria
A glutathione synthetase deficiency that is characterized by massive urinary excretion of 5-oxoproline, metabolic acidosis, hemolytic anemia, and central nervous system damage and that has material basis in homozygous or compound heterozygous mutation in the gene encoding glutathione synthetase (GSS) on chromosome 20q11. The metabolic defect results in decreased levels of cellular glutathione, which overstimulates the synthesis of gamma-glutamylcysteine and its subsequent conversion to 5-oxoproline.
Identifier: DOID:0081034
Synonyms: 5-oxoprolinemia; 5-oxoprolinuria; 5-oxoprolinuria due to glutathione synthetase deficiency; GSSD
Parent terms: is a autosomal recessive disease; is a glutathione synthetase deficiency
